microRNA set: RP11-78O7.4
Species: Homo sapiens
Database: miEAA, NPInter mature

microRNAs (1):
hsa-miR-106a-3p
